Organism: Homo sapiens
Source: ChEA3, ARCHS4 co-expression library
Content: the 300 genes whose expression follows the factor's most closely across public RNA-seq samples

Co-expressed genes (300):
SPMIP9, ANKRD62, NMBR, POTEB, PSMA8, RBM46, SUPT20H, POTEB2, ANKRD62P1, PHF7, ARHGEF26, KRT18P55, SLFN11, MCHR2, ESX1, PPP1CC, ABCA17P, POLR3D, WFDC3, SLC6A16, ENDOG, LEO1, PFN4, ANKRD7, CREM,
CATSPERT, NME8, YWHAEP1, CT45A5, TMEM42, SPATA8, CALCOCO2, IGHVII-22-1, LYZL2, CYP4F35P, ALDH9A1, PARP4P2, TEX19, LRRC70, USP32, RALGAPB, CALR3, DNAH8, CENPB, H2BC1, PKP4, MAZ, MAP7, MTX2, CT45A6,
MICOS10P3, RACGAP1, ELFN2, LSM14B, CDK2, ZNF512B, TRIM28, ZMYND19, ANLN, HNRNPL, LMNB2, ALYREF, INCENP, AP1S1, KPNB1, U2AF2, HDGF, IPO7, H2AC1, HNRNPH2, GK2, TUBA3D, CHMP4BP1, SMARCD2, TKTL2,
NACC1, GAPDHP26, CSE1L, BUB1B, SNAPC4, HNRNPDP2, EEF2, E2F1, ENTR1, CLPTM1L, SSRP1, CYP4F32P, PRRC2A, GCN1, LRPPRC, KIFC1, PRPF19, ATAD3A, CAD, EIF3B, NCAPD2, RNF40, UBE2M, IRAK1, BLTP2,
MYBL2, XPO1, SENP3, CLTC, CANX, EIF4G1, MTA2, SPAG9, YBX1, AKT1, LRRC59, CCZ1, UBA2, GLB1L, TRAF7, USP1, MRGBP, FBXL19, PRKCSH, BCRP2, TRIM37, YBX2, WDR5, UBE3C, LMNB1,
RPL7A, CSDE1, PTPA, HNRNPUL1, SLC2A4RG, CEP70, SCRIB, CEP55, RAD23B, TOMM20, GCNT2P1, RANGAP1, CKAP5, RMND5A, ATAD2, B4GALT2, DDX53, NELFB, INTS1, POM121, LRRCC1, HDGFL1, FKBP4, IPO5, UBE2S,
ZFP91, OTUB2, EIF4B, ARHGAP11A, DVL1, CCDC34, ZNF598, SAPCD2, SEPTIN8, FOXM1, GANAB, PLCG1, FAM216A, EEF1A2, TBC1D16, ZNF664, EEIG2, SF3B3, CDT1, AARS1, LONP1, STOX1, ETF1, DSCR8, DZIP1,
PPP1R14B, CABLES1, RPL4, DPH3P1, TSSK5P, PRKDC, CRAMP1, GIPC1, MTA1, VPS37B, ECPAS, GTF3C1, RECQL4, EPHB4, NUP205, TOMM34, KANSL3, AHCY, FAM168B, NCAPG2, IZUMO4, BMI1, PES1, APH1A, DDB1,
ZBTB5, H2BC2P, RPL12, SLC25A10, TPX2, NSD2, HDLBP, SF3B2, HNRNPAB, THOP1, NOP9, HNRNPUL2, RCC2, MTSS2, NSUN2, UBFD1, JPT2, PRPF8, ZC3H7B, RPS2, PTPN11, NOC2L, SBF1, LARP1, LRWD1,
DAZAP1, PABPC4, H2AX, ADIPOR2, CDCA5, USP5, ZNF768, XPOT, STAMBP, VARS1, KIF2C, TFDP3, TAOK2, KIF1C, AHCTF1, TNPO2, MYBBP1A, SLC4A2, UBR5, MCM4, TICRR, MTOR, LRFN4, PIK3R2, RECQL5,
ABCA2, OR7E99P, UBTD2, NUCKS1, HCFC1, CLUH, ARF3, SMG5, CIZ1, CHAF1A, DNAJC5, POLE, SPAG5, CCT5, FUBP3, CIT, RPS17, SYDE1, HASPIN, GIT1, IPO4, MDC1, INPPL1, PTH2R, MOBP,
RAI1, PKN3, PAQR6, CHMP4B, CDC42BPB, LRRC58, ELK1, BAG6, DUS1L, KLC2, ARFGAP1, PKM, CDC25A, TFDP1, FANCI, SAMD1, CBX2, DPY19L1, RNF187, TUBA3E, GJD3, AP3D1, H1-6, EXO1, PDHA2

Transcription factor: TCFL5 (transcription factor like 5)
